# optic atrophy 3

Organism: Xenopus laevis
Source: Alliance of Genome Resources disease annotations
Evidence codes: IEA electronic annotation

An optic atrophy characterized by optic atrophy and cataract that has material basis in heterozygous mutation in the OPA3 gene on chromosome 19q13.32.

Associated genes (2):
- opa3.L (optic atrophy 3 (autosomal recessive, with chorea and spastic paraplegia) L homeolog): implicated via orthology, IEA based on OPA3 (Hsa)
- opa3.S (optic atrophy 3 (autosomal recessive, with chorea and spastic paraplegia) S homeolog): implicated via orthology, IEA based on OPA3 (Hsa)

Identifier: DOID:0111433
Synonyms: ADOAC; autosomal dominant optic atrophy type 3; OPA3; OPA3, autosomal dominant; optic atrophy 3, autosomal dominant; optic atrophy 3 with cataract
Parent terms: is a autosomal dominant disease; is a cataract; is a Hereditary Optic Atrophies
